paramyotonia congenita of Von Eulenburg
Rattus norvegicus, Rat Genome Database disease ontology annotations

A neuromuscular disease characterized by onset in infancy or early childhood of bouts of myotonia and muscle weakness that are increased by cold exposure that has material basis in heterozygous mutation in the SCN4A gene on chromosome 17q23.3.

Identifier: DOID:0111538
Synonyms: Eulenburg disease; myotonia congenita intermittens; paralysis periodica paramyotonica; PARAMYOTONIA CONGENITA; PMC; Von Eulenburg paramyotonia congenita
Parent terms: is a autosomal dominant disease; is a myotonic disease
Evidence codes: ISO sequence orthology

Genes annotated directly (1):
- Scn4a (sodium voltage-gated channel alpha subunit 4): ISO from OMIM; ISO from ClinVar PMID:10206477; ISO from ClinVar PMID:10227633
